Organism: Saccharomyces cerevisiae
Source: TFLink, small-scale evidence (part 1 of 4)

Targets (544):
- SAC6: array technology/partial DNA sequence identification by hybridization,experimental interaction detection [Yeastract]; PMID 21931558, 18627600, 24170807
- SNF2: array technology/partial DNA sequence identification by hybridization,experimental interaction detection [Yeastract]; PMID 21931558, 18627600, 24170807
- DPL1 (sphinganine-1-phosphate aldolase DPL1): array technology/partial DNA sequence identification by hybridization,experimental interaction detection [Yeastract]; PMID 21931558, 18627600, 24170807
- PDR5: array technology/partial DNA sequence identification by hybridization,experimental interaction detection [Yeastract]; PMID 21931558, 18627600, 24170807
- CRN1: array technology/partial DNA sequence identification by hybridization,experimental interaction detection [Yeastract]; PMID 21931558, 18627600, 24170807
- PMA2: array technology/partial DNA sequence identification by hybridization,experimental interaction detection [Yeastract]; PMID 21931558, 18627600, 24170807
- IML2: array technology/partial DNA sequence identification by hybridization,experimental interaction detection [Yeastract]; PMID 21931558, 15575969, 20385592, 24170807
- RAP1: array technology/partial DNA sequence identification by hybridization,experimental interaction detection [Yeastract]; PMID 21931558, 18627600, 24170807
- PRE1: array technology/partial DNA sequence identification by hybridization,chromatin immunoprecipitation array,dna adenine methyltransferase identification,quantitative reverse transcription pcr,reverse transcription pcr,western blot [Yeastract]; PMID 23954292, 19914394, 29087456, 21931558, 15343339, 20385592 and 7 more
- LCD1: array technology/partial DNA sequence identification by hybridization,experimental interaction detection [Yeastract]; PMID 21931558, 18627600, 24170807
- LIA1 (deoxyhypusine monooxygenase): experimental interaction detection [Yeastract]; PMID 21931558, 24170807
- COR1: array technology/partial DNA sequence identification by hybridization,experimental interaction detection [Yeastract]; PMID 21931558, 18627600, 24170807
- TBF1: array technology/partial DNA sequence identification by hybridization,experimental interaction detection [Yeastract]; PMID 21931558, 18627600, 24170807
- HMF1: array technology/partial DNA sequence identification by hybridization,experimental interaction detection [Yeastract]; PMID 21931558, 18627600, 24170807
- DGA1: array technology/partial DNA sequence identification by hybridization,experimental interaction detection [Yeastract]; PMID 21931558, 18627600, 24170807
- GLO3: array technology/partial DNA sequence identification by hybridization,experimental interaction detection [Yeastract]; PMID 21931558, 18627600, 24170807
- NUP42: array technology/partial DNA sequence identification by hybridization,experimental interaction detection [Yeastract]; PMID 21931558, 18627600, 24170807
- RPL26B: array technology/partial DNA sequence identification by hybridization,experimental interaction detection [Yeastract]; PMID 21931558, 18627600, 24170807
- MET32: array technology/partial DNA sequence identification by hybridization,experimental interaction detection [Yeastract]; PMID 21931558, 18627600, 24170807
- GDI1: array technology/partial DNA sequence identification by hybridization,experimental interaction detection [Yeastract]; PMID 21931558, 18627600, 24170807
- OYE3: array technology/partial DNA sequence identification by hybridization,experimental interaction detection [Yeastract]; PMID 21931558, 18627600, 24170807
- CYC8: array technology/partial DNA sequence identification by hybridization,experimental interaction detection [Yeastract]; PMID 21931558, 18627600, 24170807
- DBP6: array technology/partial DNA sequence identification by hybridization,experimental interaction detection [Yeastract]; PMID 21931558, 20385592, 18627600, 24170807
- HOM2: array technology/partial DNA sequence identification by hybridization,experimental interaction detection [Yeastract]; PMID 21931558, 15575969, 18627600, 24170807
- BRE5: array technology/partial DNA sequence identification by hybridization,experimental interaction detection,quantitative reverse transcription pcr [Yeastract]; PMID 20385592, 18627600, 24170807, 21931558, 20376190
- PCM1: array technology/partial DNA sequence identification by hybridization,experimental interaction detection [Yeastract]; PMID 21931558, 18627600, 24170807
- YPT1: array technology/partial DNA sequence identification by hybridization,experimental interaction detection [Yeastract]; PMID 21931558, 18627600, 24170807
- NCP1: array technology/partial DNA sequence identification by hybridization,experimental interaction detection [Yeastract]; PMID 21931558, 20385592, 18627600, 24170807
- HSP78: array technology/partial DNA sequence identification by hybridization,experimental interaction detection [Yeastract]; PMID 21931558, 18627600, 24170807
- ESF1: array technology/partial DNA sequence identification by hybridization,experimental interaction detection [Yeastract]; PMID 21931558, 18627600, 24170807
- APD1: array technology/partial DNA sequence identification by hybridization,experimental interaction detection [Yeastract]; PMID 21931558, 18627600, 24170807
- PDC6: array technology/partial DNA sequence identification by hybridization,experimental interaction detection [Yeastract]; PMID 21931558, 15575969, 18627600, 24170807
- KAR2: array technology/partial DNA sequence identification by hybridization,experimental interaction detection [Yeastract]; PMID 21931558, 15575969, 18627600, 24170807
- BCH1 (exomer complex subunit): array technology/partial DNA sequence identification by hybridization,experimental interaction detection [Yeastract]; PMID 21931558, 15575969, 18627600, 24170807
- NIC96: array technology/partial DNA sequence identification by hybridization,experimental interaction detection [Yeastract]; PMID 21931558, 18627600, 24170807
- NOP1: array technology/partial DNA sequence identification by hybridization,experimental interaction detection [Yeastract]; PMID 21931558, 18627600, 24170807
- BCY1: array technology/partial DNA sequence identification by hybridization,chromatin immunoprecipitation array,experimental interaction detection [Yeastract]; PMID 20385592, 18627600, 16709784, 24170807, 21931558, 15575969
- DYN2: array technology/partial DNA sequence identification by hybridization,experimental interaction detection [Yeastract]; PMID 21931558, 18627600, 24170807
- PEP3: array technology/partial DNA sequence identification by hybridization,experimental interaction detection [Yeastract]; PMID 21931558, 18627600, 24170807
- ISW2: array technology/partial DNA sequence identification by hybridization,experimental interaction detection [Yeastract]; PMID 21931558, 18627600, 24170807
- IOC2: array technology/partial DNA sequence identification by hybridization,experimental interaction detection [Yeastract]; PMID 21931558, 18627600, 24170807
- ELO3: array technology/partial DNA sequence identification by hybridization,experimental interaction detection [Yeastract]; PMID 21931558, 15575969, 18627600, 24170807
- RRP5: experimental interaction detection [Yeastract]; PMID 21931558, 24170807
- NSR1: array technology/partial DNA sequence identification by hybridization,experimental interaction detection [Yeastract]; PMID 21931558, 18627600, 24170807
- ORT1: array technology/partial DNA sequence identification by hybridization,experimental interaction detection [Yeastract]; PMID 21931558, 18627600, 24170807
- AMD1: array technology/partial DNA sequence identification by hybridization,experimental interaction detection [Yeastract]; PMID 21931558, 15575969, 18627600, 24170807
- RPL11B: array technology/partial DNA sequence identification by hybridization,experimental interaction detection [Yeastract]; PMID 21931558, 18627600, 24170807
- HSV2: array technology/partial DNA sequence identification by hybridization,chromatin immunoprecipitation array,experimental interaction detection [Yeastract]; PMID 21931558, 15343339, 18627600, 24170807
- RAD23 (Rad23p): array technology/partial DNA sequence identification by hybridization,chromatin immunoprecipitation array,northern blot,quantitative reverse transcription pcr [Yeastract]; PMID 15343339, 20385592, 18627600, 11027285, 24170807, 27856503
- SUA7 (transcription factor SUA7): array technology/partial DNA sequence identification by hybridization,experimental interaction detection [Yeastract]; PMID 21931558, 18627600, 24170807
- MOB1: experimental interaction detection [Yeastract]; PMID 21931558, 24170807
- GGC1: array technology/partial DNA sequence identification by hybridization,experimental interaction detection [Yeastract]; PMID 21931558, 20385592, 18627600, 24170807
- MDM20: array technology/partial DNA sequence identification by hybridization,experimental interaction detection [Yeastract]; PMID 21931558, 20385592, 18627600, 24170807
- GPI13: array technology/partial DNA sequence identification by hybridization,experimental interaction detection [Yeastract]; PMID 21931558, 18627600, 24170807
- NEJ1: array technology/partial DNA sequence identification by hybridization,quantitative reverse transcription pcr [Yeastract]; PMID 20376190, 18627600, 24170807
- CBP3: array technology/partial DNA sequence identification by hybridization,experimental interaction detection [Yeastract]; PMID 21931558, 18627600, 24170807
- KRE2: array technology/partial DNA sequence identification by hybridization,experimental interaction detection [Yeastract]; PMID 21931558, 18627600, 24170807
- ARO4 (3-deoxy-7-phosphoheptulonate synthase ARO4): array technology/partial DNA sequence identification by hybridization,experimental interaction detection [Yeastract]; PMID 21931558, 15575969, 18627600, 24170807
- PIK1: array technology/partial DNA sequence identification by hybridization,experimental interaction detection [Yeastract]; PMID 21931558, 18627600, 24170807
- GPA1: array technology/partial DNA sequence identification by hybridization,experimental interaction detection [Yeastract]; PMID 21931558, 20385592, 18627600, 24170807
- TOM70: array technology/partial DNA sequence identification by hybridization,experimental interaction detection [Yeastract]; PMID 21931558, 18627600, 24170807
- POB3 (FACT complex subunit POB3): array technology/partial DNA sequence identification by hybridization,experimental interaction detection [Yeastract]; PMID 21931558, 18627600, 24170807
- RPL10: array technology/partial DNA sequence identification by hybridization,experimental interaction detection [Yeastract]; PMID 21931558, 15575969, 18627600, 24170807
- CCT3: array technology/partial DNA sequence identification by hybridization,experimental interaction detection [Yeastract]; PMID 21931558, 18627600, 24170807
- PRY2: array technology/partial DNA sequence identification by hybridization,experimental interaction detection [Yeastract]; PMID 21931558, 18627600, 24170807
- APL6: array technology/partial DNA sequence identification by hybridization,experimental interaction detection [Yeastract]; PMID 21931558, 18627600, 24170807
- SMP3: array technology/partial DNA sequence identification by hybridization,experimental interaction detection [Yeastract]; PMID 21931558, 18627600, 24170807
- PAA1: array technology/partial DNA sequence identification by hybridization,experimental interaction detection [Yeastract]; PMID 21931558, 18627600, 24170807
- YNR021W: array technology/partial DNA sequence identification by hybridization,experimental interaction detection [Yeastract]; PMID 21931558, 18627600, 24170807
- RNY1: array technology/partial DNA sequence identification by hybridization,experimental interaction detection [Yeastract]; PMID 21931558, 18627600, 24170807
- DCP2: array technology/partial DNA sequence identification by hybridization,experimental interaction detection [Yeastract]; PMID 21931558, 18627600, 24170807
- EOS1: array technology/partial DNA sequence identification by hybridization,experimental interaction detection [Yeastract]; PMID 21931558, 18627600, 24170807
- DOP1: experimental interaction detection [Yeastract]; PMID 21931558, 24170807
- ILV5: array technology/partial DNA sequence identification by hybridization,experimental interaction detection [Yeastract]; PMID 21931558, 18627600, 24170807
- NGL2: experimental interaction detection [Yeastract]; PMID 21931558, 24170807
- PIR1: array technology/partial DNA sequence identification by hybridization,experimental interaction detection [Yeastract]; PMID 21931558, 18627600, 24170807
- ARO9: array technology/partial DNA sequence identification by hybridization,experimental interaction detection [Yeastract]; PMID 21931558, 15575969, 18627600, 24170807
- TOR1: array technology/partial DNA sequence identification by hybridization,experimental interaction detection [Yeastract]; PMID 21931558, 18627600, 24170807
- MAP1: array technology/partial DNA sequence identification by hybridization,experimental interaction detection [Yeastract]; PMID 21931558, 18627600, 24170807
- TIM54: array technology/partial DNA sequence identification by hybridization,experimental interaction detection [Yeastract]; PMID 21931558, 18627600, 24170807
- RPT4: array technology/partial DNA sequence identification by hybridization,chromatin immunoprecipitation array,quantitative reverse transcription pcr,tag visualisation by enzyme assay [Yeastract]; PMID 15343339, 20385592, 18627600, 10350051, 24170807, 27856503
- CPR1: array technology/partial DNA sequence identification by hybridization,experimental interaction detection [Yeastract]; PMID 21931558, 18627600, 24170807
- IDH1: array technology/partial DNA sequence identification by hybridization,experimental interaction detection [Yeastract]; PMID 20385592, 18627600, 24170807, 21931558, 15575969
- POL32: array technology/partial DNA sequence identification by hybridization,experimental interaction detection [Yeastract]; PMID 21931558, 18627600, 24170807
- TDH1: array technology/partial DNA sequence identification by hybridization,experimental interaction detection [Yeastract]; PMID 21931558, 15575969, 18627600, 24170807
- ATM1: array technology/partial DNA sequence identification by hybridization,experimental interaction detection [Yeastract]; PMID 21931558, 18627600, 24170807
- APE1: array technology/partial DNA sequence identification by hybridization,experimental interaction detection [Yeastract]; PMID 21931558, 18627600, 24170807
- LAG1: array technology/partial DNA sequence identification by hybridization,experimental interaction detection [Yeastract]; PMID 21931558, 18627600, 24170807
- SLH1: array technology/partial DNA sequence identification by hybridization,experimental interaction detection [Yeastract]; PMID 21931558, 18627600, 24170807
- ARE2: array technology/partial DNA sequence identification by hybridization,experimental interaction detection [Yeastract]; PMID 21931558, 15575969, 18627600, 24170807
- RTT109: array technology/partial DNA sequence identification by hybridization,quantitative reverse transcription pcr [Yeastract]; PMID 20376190, 20385592, 18627600, 24170807
- PGM2: array technology/partial DNA sequence identification by hybridization,experimental interaction detection [Yeastract]; PMID 21931558, 20385592, 18627600, 24170807
- PTK2: array technology/partial DNA sequence identification by hybridization,experimental interaction detection [Yeastract]; PMID 21931558, 18627600, 24170807
- ALG2 (GDP-Man:Man(1)GlcNAc(2)-PP-dolichol alpha-1,3-mannosyltransferase): array technology/partial DNA sequence identification by hybridization,experimental interaction detection [Yeastract]; PMID 21931558, 18627600, 24170807
- DDI1: array technology/partial DNA sequence identification by hybridization,chromatin immunoprecipitation array,tag visualisation by enzyme assay [Yeastract]; PMID 15343339, 18627600, 15452273, 24170807, 15575969
- TRL1: array technology/partial DNA sequence identification by hybridization,experimental interaction detection [Yeastract]; PMID 21931558, 18627600, 24170807
- TRP5: array technology/partial DNA sequence identification by hybridization,experimental interaction detection [Yeastract]; PMID 21931558, 18627600, 24170807
- WRS1: array technology/partial DNA sequence identification by hybridization,experimental interaction detection [Yeastract]; PMID 21931558, 18627600, 24170807
- SXM1: array technology/partial DNA sequence identification by hybridization,experimental interaction detection [Yeastract]; PMID 21931558, 18627600, 24170807
- DAP2: array technology/partial DNA sequence identification by hybridization,chromatin immunoprecipitation array,experimental interaction detection [Yeastract]; PMID 21931558, 18627600, 24170807, 16709784
- GAD1: array technology/partial DNA sequence identification by hybridization,experimental interaction detection [Yeastract]; PMID 20385592, 18627600, 24170807, 21931558, 15575969
- PEP1: array technology/partial DNA sequence identification by hybridization,experimental interaction detection [Yeastract]; PMID 21931558, 18627600, 24170807
- SIN4 (Sin4p): array technology/partial DNA sequence identification by hybridization,experimental interaction detection [Yeastract]; PMID 21931558, 18627600, 24170807
- HSP10: array technology/partial DNA sequence identification by hybridization,experimental interaction detection [Yeastract]; PMID 21931558, 18627600, 24170807
- INO1: array technology/partial DNA sequence identification by hybridization,experimental interaction detection [Yeastract]; PMID 21931558, 18627600, 24170807
- RPL32: array technology/partial DNA sequence identification by hybridization,experimental interaction detection [Yeastract]; PMID 21931558, 18627600, 24170807
- EAP1: array technology/partial DNA sequence identification by hybridization,experimental interaction detection [Yeastract]; PMID 21931558, 18627600, 24170807
- HEM2: array technology/partial DNA sequence identification by hybridization,experimental interaction detection [Yeastract]; PMID 21931558, 18627600, 24170807
- SCS2: array technology/partial DNA sequence identification by hybridization,experimental interaction detection [Yeastract]; PMID 21931558, 18627600, 24170807
- MSC1: array technology/partial DNA sequence identification by hybridization,experimental interaction detection [Yeastract]; PMID 21931558, 20385592, 18627600, 24170807
- VPS35 (retromer subunit VPS35): array technology/partial DNA sequence identification by hybridization,experimental interaction detection [Yeastract]; PMID 21931558, 18627600, 24170807
- TIF4632: array technology/partial DNA sequence identification by hybridization,experimental interaction detection [Yeastract]; PMID 21931558, 18627600, 24170807
- SKI3 (SKI complex subunit tetratricopeptide repeat protein SKI3): array technology/partial DNA sequence identification by hybridization,experimental interaction detection [Yeastract]; PMID 21931558, 18627600, 24170807
- RNA14: array technology/partial DNA sequence identification by hybridization,experimental interaction detection [Yeastract]; PMID 21931558, 18627600, 24170807
- SUC2: array technology/partial DNA sequence identification by hybridization,quantitative reverse transcription pcr [Yeastract]; PMID 18627600, 24170807, 25629410
- CIT2 (citrate (Si)-synthase CIT2): array technology/partial DNA sequence identification by hybridization,chromatin immunoprecipitation array,experimental interaction detection [Yeastract]; PMID 15343339, 18627600, 24170807, 21931558, 15575969
- ADO1: array technology/partial DNA sequence identification by hybridization,experimental interaction detection [Yeastract]; PMID 21931558, 18627600, 24170807
- RPP0: array technology/partial DNA sequence identification by hybridization,experimental interaction detection [Yeastract]; PMID 21931558, 18627600, 24170807
- YRR1: reverse transcription pcr [Yeastract]; PMID 18086556, 24170807
- GFA1: array technology/partial DNA sequence identification by hybridization,experimental interaction detection [Yeastract]; PMID 21931558, 18627600, 24170807
- STT4: array technology/partial DNA sequence identification by hybridization,experimental interaction detection [Yeastract]; PMID 21931558, 18627600, 24170807
- ORA1: array technology/partial DNA sequence identification by hybridization,experimental interaction detection [Yeastract]; PMID 21931558, 18627600, 24170807
- NMD2: array technology/partial DNA sequence identification by hybridization,experimental interaction detection [Yeastract]; PMID 21931558, 18627600, 24170807
- PST2: array technology/partial DNA sequence identification by hybridization,experimental interaction detection [Yeastract]; PMID 21931558, 18627600, 24170807
- COG4: array technology/partial DNA sequence identification by hybridization,experimental interaction detection [Yeastract]; PMID 21931558, 18627600, 24170807
- COP1: array technology/partial DNA sequence identification by hybridization,experimental interaction detection [Yeastract]; PMID 21931558, 18627600, 24170807
- IDH2: array technology/partial DNA sequence identification by hybridization,experimental interaction detection [Yeastract]; PMID 21931558, 15575969, 18627600, 24170807
- MDJ1: array technology/partial DNA sequence identification by hybridization,experimental interaction detection [Yeastract]; PMID 21931558, 18627600, 24170807
- DDP1 (polyphosphatase DDP1): array technology/partial DNA sequence identification by hybridization,experimental interaction detection [Yeastract]; PMID 21931558, 18627600, 24170807
- RAD27: array technology/partial DNA sequence identification by hybridization,experimental interaction detection,quantitative reverse transcription pcr [Yeastract]; PMID 21931558, 20376190, 18627600, 24170807
- NAT1: array technology/partial DNA sequence identification by hybridization,experimental interaction detection [Yeastract]; PMID 21931558, 18627600, 24170807
- TIF5: array technology/partial DNA sequence identification by hybridization,experimental interaction detection [Yeastract]; PMID 21931558, 18627600, 24170807
- SEC39: array technology/partial DNA sequence identification by hybridization,experimental interaction detection [Yeastract]; PMID 21931558, 18627600, 24170807
- SED1: array technology/partial DNA sequence identification by hybridization,experimental interaction detection [Yeastract]; PMID 21931558, 20385592, 18627600, 24170807
- SMT3: array technology/partial DNA sequence identification by hybridization,experimental interaction detection [Yeastract]; PMID 21931558, 18627600, 24170807
- CPR4: array technology/partial DNA sequence identification by hybridization,experimental interaction detection [Yeastract]; PMID 21931558, 18627600, 24170807

Transcription factor: RPN4 (stress-regulated transcription factor RPN4)
